Organism: Mus musculus
Source: Enrichr library Allen Brain Atlas
Set type: genes expressed above or below the brain average in a brain structure
Resource: http://www.brain-map.org/

Up-regulated or higher (301):
Tmem41a, Tecta, Esyt2, Ptpn4, Pdp1, Inpp4b, Tsg101, Stard6, Epo, Phactr2, Adamts15, Axin2, Ppp2r5d, Rims3, Shisa9, Pmvk, Ddah1, Mcub, Cacna1c, Dagla, Sema6a, Lef1, Tspan33, Tiam1, Ccdc134,
Gpr12, Tln2, Trpm6, Opn3, Far2, Ccdc136, Iah1, Tbck, Kcnc2, Timp3, Gabra4, Cxcl5, Ttc19, Ogfrl1, Gpr153, Bloc1s1, Ptpn7, Gabbr2, Gjc1, Fah, Iyd, Lamp2, Spock3, Ogg1, Tmprss3,
Rev1, Ptpn3, Clvs2, Atp10a, Kcnj12, Zfp804a, Creg1, C9ORF142, Ift57, Myo5c, Ptprj, Rgs16, Clasp2, Fabp1, Nkd1, Myo1b, Id4, Chst8, Amotl1, L1cam, Cwh43, Unc5c, Adgra1, Or52b4, Arsj,
Trit1, Grm1, Phactr4, Nfe2l3, Wnk2, Tmem131, Retreg1, Socs6, Prox1, Plekhg1, Pou5f2, Sdk2, Trpc3, Afap1, SLCO1B3, Samd5, Epn3, Slitrk6, Adgrf5, Zdhhc22, Mical2, Sptlc2, C2ORF88, Ramp3, Paqr8,
Snx29, Irf8, Srgap1, Sh3d19, Fam20c, Rrp9, Rell1, Epha8, Eml3, Elmo1, Grk5, Gckr, Irag1, Lrtm2, Ntng1, Kcnj9, Necab1, Trps1, Mrps28, Shisa6, Fem1c, Crybb3, Pkp2, Hexim1, Kcna4,
Gbe1, Osbpl5, Glrx2, Cnksr3, Atp11c, Kcnip4, Shisal1, Eml1, Secisbp2l, Tekt5, Capn10, Plekha7, Gpr4, Dnaaf19, Agfg1, Raver2, AIM1, Ankrd34c, Nt5dc3, Grid2ip, Ptger3, Tlcd4, Apbb2, Ppp4r4, Pappa2,
Septin10, Vav3, Gbx2, Gdpd5, Osbpl3, Rora, Tspan14, Rbfox1, Slc23a2, Fhdc1, Camk1d, Setd7, Drd3, Cacnb2, Chrna4, Zfp423, Xylt2, Rrad, Ybey, Rab3c, Shc3, Kitl, Chst10, Tnnt1, Bok,
Gdf11, Clmn, Entrep1, Chrnb2, Irs2, Fam110b, Cdkl5, Oprm1, Zfhx3, Plcb4, Rab37, Slc29a1, Mif4gd, Zap70, Snx31, Adarb2, Crlf1, Extl3, Scube2, Ociad2, Arl3, Flnb, Palld, Tbc1d25, SLC35E2B,
Acsl3, Prkch, Rhou, Tafa4, Inpp5a, Shc1, Tcf7l2, Avpi1, Ppard, Nin, Kcnq3, Dgki, Ero1b, Abhd12b, Lypd6, Gtf2ird1, Maob, Glipr2, Rasgef1b, Sash1, Tmem163, Frmd4a, Uros, Lrrtm1, Gabrd,
Slc25a37, Pde7b, Marco, Kdm3b, Cntn4, Akap10, Cacng5, Syt9, Adamts19, Scai, Gsto2, Rasl11a, Nup37, Rreb1, Olr1, Adarb1, C1ORF95, Nrl, Epha1, St3gal4, Shank3, Slc11a1, Hrh3, Lrrn2, Kcnj13,
Adra2b, Pakap, Tanc1, B4galt5, Rnf220, Tnc, Ctnnb1, Megf9, Tpd52l1, Akr1e1, Rgs8, Gpr151, Abca9, Cit, Ctnnbip1, Fgd3, Anapc7, F2r, Nrip3, Zmat4, Rttn, Rims2, Rhobtb3, Fras1, Krt18,
Nek1, Rorb, Zfp579, Galnt17, Npr1, Gpc1, Chst2, Dcakd, Rab4a, Fign, Cacna1g, Prkcd, Trpv4, Prkg2, Ifnb1, Gss, Phka2, Zic1, Vangl1, Prc1, Pstpip1, LHFP, Fryl, Ctnnd1, Cdyl,
Chml

Down-regulated or lower (300):
Nuak1, Gpt, Hsd17b2, Apoc2, Rnf40, Dhh, AKR1C3, Pgr, Stx19, Slc9a5, Cd3e, Fgfrl1, Sox5, Rax, Pabpc4, Slc19a2, Kcnv2, Slc27a2, Rtl5, Pcsk1, Slc35f5, Negr1, Ttll12, C1galt1, Mthfd2,
Iqsec3, Brd8, Lsm2, Htr2a, Fhl5, Stk40, Slc26a8, Fosl2, Ppp2r2b, Ctss, Gcnt2, Ido1, Tmem218, Fgf15, Mc4r, Cd80, Rhbdf1, Pctp, Pgd, Pfkfb3, Agtr1a, Erap1, Bcr, Htr1a, Tgif2lx1,
Ptpru, Kcnk13, Ngef, Ints7, Nucb1, PIH1D3, Col11a1, Capza3, Mest, Sema3a, Zfp24, Dpf2, Greb1l, LGALS9B, Cldnd1, Rgs1, Pax9, Acp6, Gab2, Dhcr7, Pkig, Cdh18, Scg3, Foxb1, Zdhhc20,
Syt12, Mapre1, Slc7a5, Ano9, Hpcal1, Nsmce1, Ccl2, Ldoc1, Pdgfd, Itfg1, Dennd3, Slc6a1, Impa2, Cfap68, Ptch1, Rcan1, Entpd6, Jam2, Cripto, S100a10, Mob3b, Lias, Fstl5, Nynrin, Washc1,
Bean1, Ccl22, Mmp9, Pigp, Adamtsl5, TAS2R7, Hlcs, Il11ra1, Cdkn2c, Alcam, Ssh2, Arhgap26, Plscr4, UGT2B28, Cmtm4, KIAA0895, Reln, Htra1, Abcc9, Rpap1, Sv2c, Mrps6, Gpr45, Lmo2, Slc22a5,
Gtf2a1, Col5a2, Gad1, Kifc1, Art5, Clip4, Efhd1, Pid1, Col6a2, Tmem117, Gpr85, Psenen, Rgs10, FAM205A, Serpini1, Samd4, Atmin, Csk, Thbd, Zg16, C12ORF43, Crh, Cdkn1a, Arnt2, Rbl1,
Cnr1, Kcnc4, Scamp3, Omg, Cdkn2b, Ubl4a, Vangl2, Dnd1, Penk, Mcrip2, Soat2, Acat2, Cdk2ap1, Slc16a4, Zfp608, Socs5, Frg1, Tmem128, Erbb4, Adcy3, Hspa14, Clec12a, Lair1, Arpc2, Fscn2, Slc9a6,
Mlc1, Parm1, Trappc2l, C17ORF62, Hand1, Glis2, Birc5, Cygb, Rps12, Tpbg, Garin5a, Dnajb12, Tmem44, C19ORF60, Rapgef4, Gmfb, Dip2c, Insyn2a, Asb5, Hoxc13, Gba1, Insl5, Rragb, Coq4, Emx1,
Mapk12, Ssbp2, Kcnt1, Htr1b, Hcn1, Tmem125, Inpp5f, Det1, Aqp2, Tnpo1, Prmt9, Abhd11, Tmcc2, Sfxn4, Hsd17b11, Aldh1l2, Hcrtr1, Sfrp1, Sla, Ppm1d, Bach1, Slit2, Adam33, Igfbp6, Usp25,
Rasgef1c, Dlx2, Golga7b, Adra1a, Gfpt2, Slc32a1, Ssr1, Aurkc, Slc26a6, Afdn, Art4, Ankfn1, Crhr1, Nudt16, CYP4F8, Pxn, Tmed4, Slc35b2, Pfdn1, Dpysl4, Slc5a3, Tat, Thtpa, Sh2d1b1, Irgc,
Uso1, Best2, Sgcd, Prelid3a, Creb3l3, Ccdc83, Cmbl, Nova1, Mtss2, Dop1b, Tram2, Ctf1, Radil, Pde3b, Atp8a1, Slc5a11, Sytl5, Syn3, Sorcs1, Itpkc, Pfkfb4, Chek1, Cblc, Prickle3, Tfap2b,
Hoxd8, Gtf2h2, Adcy7, Adgrl2, Zdhhc13, Atp2b4, Fundc1, Ddit4l, Itga10, Asphd2, Spag1, Rhoq, Srgap3, Rps19, Gjd2, Ly9, Tulp4, Akr1d1, Hrh1, Btk, Col6a1, Gng11, Ihh, Mab21l1

Set: lateral part of alar p2
